Prominent palatine ridges
Homo sapiens, Human Phenotype Ontology gene annotations

Increased size and/or number of soft tissue folds on the palatal side of the maxillary alveolar ridge.

Identifier: HP:0010291
Synonyms: Large lateral palatal folds; Large lateral palatal ridges; Prominent lateral palatal folds; Prominent lateral palatal ridges; Prominent palatine folds
Parent terms: is a Abnormal palate morphology

Genes with this phenotype in their diseases (4):
- ASXL1 (ASXL transcriptional regulator 1): Bohring-Opitz syndrome (ORPHA:97297, occasional)
- KIF7 (kinesin family member 7): acrocallosal syndrome (OMIM:200990, 1/59)
- PIGN (phosphatidylinositol glycan anchor biosynthesis class N): Multiple congenital anomalies-hypotonia-seizures syndrome (ORPHA:280633, frequent)
- SIX2 (SIX homeobox 2): SIX2-related frontonasal dysplasia (ORPHA:488437, frequent)
